Organism: Homo sapiens
Source: Harmonizome dataset GO Biological Process Annotations 2015
Set type: biological process

Genes (8):
CADPS, CADPS2, SNAP23, SNAP25, SNAP29, SNAP47, SYNJ1, UNC13B

Set: synaptic vesicle priming
The formation of SNARE-containing complexes, bringing synaptic vesicle membrane and plasma membranes into close proximity and thereby facilitating membrane fusion. (Gene Ontology, GO_0016082)
Link: http://amigo.geneontology.org/amigo/term/GO:0016082
